Factor: CEBPB (CCAAT enhancer binding protein beta) (part 9 of 13)
Species: Homo sapiens
Database: GTRD 20.06
Method: at least one ChIP-seq meta-cluster of the factor in the promoter, -1000 to +100 bp from the transcription start site

Bound genes, continued:
LINC01718, LINC01720, LINC01730, LINC01736, LINC01739, LINC01748, LINC01751, LINC01757, LINC01758, LINC01761, LINC01762, LINC01767, LINC01770, LINC01774, LINC01775, LINC01776, LINC01778, LINC01779, LINC01780, LINC01781, LINC01787, LINC01800, LINC01805, LINC01806, LINC01807,
LINC01815, LINC01818, LINC01820, LINC01822, LINC01823, LINC01826, LINC01827, LINC01829, LINC01831, LINC01833, LINC01837, LINC01844, LINC01849, LINC01851, LINC01852, LINC01858, LINC01859, LINC01861, LINC01867, LINC01870, LINC01874, LINC01876, LINC01877, LINC01878, LINC01884,
LINC01886, LINC01888, LINC01890, LINC01891, LINC01892, LINC01893, LINC01895, LINC01903, LINC01905, LINC01906, LINC01907, LINC01909, LINC01910, LINC01913, LINC01914, LINC01915, LINC01917, LINC01919, LINC01924, LINC01929, LINC01931, LINC01932, LINC01933, LINC01935, LINC01943,
LINC01944, LINC01945, LINC01950, LINC01954, LINC01956, LINC01957, LINC01960, LINC01968, LINC01970, LINC01972, LINC01978, LINC01980, LINC01988, LINC01989, LINC01990, LINC01999, LINC02003, LINC02009, LINC02010, LINC02014, LINC02015, LINC02018, LINC02023, LINC02024, LINC02026,
LINC02028, LINC02029, LINC02032, LINC02035, LINC02037, LINC02039, LINC02040, LINC02042, LINC02044, LINC02052, LINC02053, LINC02054, LINC02055, LINC02056, LINC02057, LINC02059, LINC02064, LINC02068, LINC02070, LINC02074, LINC02076, LINC02083, LINC02090, LINC02093, LINC02098,
LINC02104, LINC02106, LINC02108, LINC02112, LINC02118, LINC02123, LINC02124, LINC02125, LINC02131, LINC02133, LINC02139, LINC02159, LINC02160, LINC02165, LINC02166, LINC02167, LINC02169, LINC02171, LINC02172, LINC02174, LINC02180, LINC02200, LINC02201, LINC02202, LINC02205,
LINC02209, LINC02210, LINC02215, LINC02217, LINC02218, LINC02219, LINC02221, LINC02223, LINC02226, LINC02227, LINC02230, LINC02235, LINC02236, LINC02239, LINC02242, LINC02243, LINC02245, LINC02253, LINC02257, LINC02265, LINC02266, LINC02268, LINC02271, LINC02273, LINC02274,
LINC02275, LINC02276, LINC02280, LINC02286, LINC02287, LINC02288, LINC02289, LINC02291, LINC02292, LINC02293, LINC02294, LINC02299, LINC02309, LINC02312, LINC02316, LINC02321, LINC02324, LINC02328, LINC02331, LINC02338, LINC02343, LINC02345, LINC02346, LINC02347, LINC02351,
LINC02352, LINC02355, LINC02356, LINC02363, LINC02366, LINC02367, LINC02368, LINC02369, LINC02371, LINC02377, LINC02379, LINC02380, LINC02386, LINC02387, LINC02389, LINC02391, LINC02392, LINC02393, LINC02401, LINC02402, LINC02404, LINC02410, LINC02412, LINC02418, LINC02421,
LINC02426, LINC02429, LINC02430, LINC02431, LINC02432, LINC02443, LINC02444, LINC02445, LINC02446, LINC02453, LINC02454, LINC02458, LINC02464, LINC02465, LINC02471, LINC02472, LINC02475, LINC02476, LINC02480, LINC02482, LINC02487, LINC02491, LINC02492, LINC02493, LINC02498,
LINC02499, LINC02501, LINC02502, LINC02503, LINC02507, LINC02509, LINC02511, LINC02517, LINC02518, LINC02522, LINC02524, LINC02525, LINC02529, LINC02530, LINC02532, LINC02534, LINC02538, LINC02539, LINC02540, LINC02541, LINC02542, LINC02546, LINC02547, LINC02550, LINC02552,
LINC02556, LINC02560, LINC02561, LINC02563, LINC02569, LINC02571, LINC02576, LINC02577, LINC02582, LINC02583, LINC02593, LINC02608, LINC02609, LINC02610, LINC02611, LINC02612, LINC02613, LINC02614, LINC02615, LINC02624, LINC02639, LINC02642, LINC02643, LINC02649, LINC02652,
LINC02654, LINC02661, LINC02662, LINC02673, LINC02674, LINC02676, LINC02683, LINC02684, LINC02693, LINC02709, LINC02715, LINC02722, LINC02723, LINC02724, LINC02728, LINC02731, LINC02733, LINC02734, LINC02739, LINC02741, LINC02742, LINC02743, LINC02747, LINC02749, LINC02754,
LINC02755, LINC02756, LINC02757, LINC02760, LINC02762, LINC02763, LINC02764, LINC02766, LINC02772, LINC02777, LINC02783, LINC02790, LINC02798, LINC02800, LINC02817, LINC02831, LINC02837, LINC02843, LINC02846, LINC02850, LINC02851, LINC02853, LINC02860, LINC02863, LINC02864,
LINC02868, LINC02869, LINC02870, LINC02872, LINC02875, LINC02882, LINC02889, LINC02893, LINC02897, LINC02898, LINC02899, LINC02900, LINC02901, LINC02902, LINC02903, LINC02906, LINC02909, LINC02914, LINC02915, LINC02920, LINC02927, LINC02930, LINC02932, LINC02936, LINC02941,
LINC02945, LINC02947, LINC02950, LINC02955, LINC02957, LINC02958, LINC02965, LINC02971, LINC02980, LINC02983, LINC02984, LINC02985, LINC02987, LINC02991, LINC02997, LINC03002, LINC03009, LINC03011, LINC03013, LINC03014, LINC03015, LINC03016, LINC03017, LINC03019, LINC03021,
LINC03022, LINC03023, LINC03033, LINC03034, LINC03036, LINC03040, LINC03050, LINC03052, LINC03062, LINC03064, LINC03070, LINC03084, LINC03095, LINC03100, LINC03106, LINC03107, LINC03109, LINC03111, LINC03121, LINC03123, LINC03126, LINC03133, LINC03140, LINC03143, LINC03146,
LINC03199, LINC03227, LINC03235, LINGO1, LINGO1-AS2, LINGO2, LINS1, LIPA, LIPC, LIPC-AS1, LIPE, LIPG, LIPH, LIPI, LIPJ, LIPM, LIPT1, LIPT2, LIPT2-AS1, LITAF, LITAFD, LIX1, LIX1L, LIX1L-AS1, LLGL1,
LLGL2, LLPH, LLPH-DT, LMAN1, LMAN1L, LMAN2, LMAN2L, LMBR1, LMBR1L, LMBRD1, LMBRD2, LMF1, LMF2, LMLN, LMNA, LMNB1, LMNB1-DT, LMNB2, LMNTD1, LMNTD2, LMO2, LMO3, LMO4, LMO7, LMO7-AS1,
LMOD1, LMOD3, LMTK1, LMTK2, LMTK3, LMX1B, LMX1B-DT, LNC-LBCS, LNC-RHL1, LNCARSR, LNCATV, LNCMB1, LNCOC1, LNCOG, LNCPRESS1, LNCSRLR, LNCTAM34A, LNP1, LNPEP, LNPK, LNX1, LNX1-AS1, LNX1-AS2, LNX2, LOC100128052,
LOC100128059, LOC100128293, LOC100128334, LOC100128362, LOC100128548, LOC100128770, LOC100128993, LOC100129344, LOC100129367, LOC100129422, LOC100129434, LOC100129527, LOC100129554, LOC100129589, LOC100129734, LOC100129774, LOC100129844, LOC100129947, LOC100130268, LOC100130331, LOC100130357, LOC100130602, LOC100130612, LOC100130714, LOC100130731,
LOC100130801, LOC100131011, LOC100131041, LOC100131080, LOC100131348, LOC100131441, LOC100131465, LOC100131496, LOC100131553, LOC100131557, LOC100131939, LOC100132172, LOC100132834, LOC100133225, LOC100287148, LOC100287243, LOC100287290, LOC100287355, LOC100287498, LOC100287856, LOC100288073, LOC100288416, LOC100288510, LOC100288637, LOC100289091,
LOC100289479, LOC100289518, LOC100418768, LOC100418888, LOC100418959, LOC100418961, LOC100419046, LOC100419293, LOC100419318, LOC100419458, LOC100419513, LOC100419562, LOC100419572, LOC100419615, LOC100419616, LOC100419639, LOC100419641, LOC100419642, LOC100419668, LOC100419700, LOC100419701, LOC100419739, LOC100419774, LOC100419812, LOC100419851,
LOC100419891, LOC100419894, LOC100419912, LOC100419913, LOC100419932, LOC100419960, LOC100419977, LOC100420008, LOC100420019, LOC100420020, LOC100420027, LOC100420057, LOC100420066, LOC100420083, LOC100420089, LOC100420096, LOC100420119, LOC100420127, LOC100420247, LOC100420298, LOC100420325, LOC100420336, LOC100420385, LOC100420424, LOC100420430,
LOC100420514, LOC100420532, LOC100420534, LOC100420572, LOC100420583, LOC100420642, LOC100420647, LOC100420746, LOC100420790, LOC100420800, LOC100420801, LOC100420845, LOC100420864, LOC100420872, LOC100420879, LOC100420880, LOC100420899, LOC100420944, LOC100421074, LOC100421094, LOC100421116, LOC100421122, LOC100421173, LOC100421201, LOC100421202,
LOC100421246, LOC100421259, LOC100421336, LOC100421343, LOC100421385, LOC100421386, LOC100421402, LOC100421513, LOC100421558, LOC100421622, LOC100421658, LOC100421673, LOC100421692, LOC100421751, LOC100421775, LOC100421842, LOC100421901, LOC100421985, LOC100422013, LOC100422020, LOC100422022, LOC100422189, LOC100422204, LOC100422274, LOC100422300,
LOC100422382, LOC100422398, LOC100422399, LOC100422441, LOC100422453, LOC100422493, LOC100422548, LOC100422564, LOC100422587, LOC100422614, LOC100422633, LOC100422640, LOC100505774, LOC100505942, LOC100505985, LOC100506235, LOC100506271, LOC100506405, LOC100506444, LOC100506869, LOC100506911, LOC100506929, LOC100507053, LOC100507250, LOC100507562,
LOC100533622, LOC100533634, LOC100533667, LOC100533728, LOC100631258, LOC100652758, LOC100652967, LOC100887080, LOC100996361, LOC100996437, LOC100996660, LOC101060000, LOC101060164, LOC101060199, LOC101926907, LOC101926948, LOC101926956, LOC101926964, LOC101927018, LOC101927020, LOC101927141, LOC101927143, LOC101927164, LOC101927237, LOC101927253,
LOC101927259, LOC101927269, LOC101927344, LOC101927358, LOC101927375, LOC101927377, LOC101927413, LOC101927414, LOC101927434, LOC101927468, LOC101927557, LOC101927572, LOC101927588, LOC101927608, LOC101927661, LOC101927687, LOC101927690, LOC101927702, LOC101927708, LOC101927727, LOC101927769, LOC101927798, LOC101927822, LOC101927839, LOC101927879,
LOC101927896, LOC101927914, LOC101927948, LOC101927993, LOC101928008, LOC101928009, LOC101928014, LOC101928016, LOC101928053, LOC101928093, LOC101928230, LOC101928253, LOC101928295, LOC101928389, LOC101928417, LOC101928446, LOC101928450, LOC101928532, LOC101928565, LOC101928622, LOC101928627, LOC101928682, LOC101928708, LOC101928748, LOC101928796,
LOC101928819, LOC101928844, LOC101928881, LOC101928893, LOC101928894, LOC101928924, LOC101928952, LOC101928965, LOC101928994, LOC101929104, LOC101929106, LOC101929269, LOC101929270, LOC101929297, LOC101929305, LOC101929308, LOC101929372, LOC101929408, LOC101929460, LOC101929470, LOC101929488, LOC101929532, LOC101929536, LOC101929538, LOC101929566,
LOC101929609, LOC101929657, LOC101929662, LOC101930276, LOC102467226, LOC102546299, LOC102606466, LOC102723324, LOC102723413, LOC102723536, LOC102723670, LOC102723690, LOC102723701, LOC102723834, LOC102723838, LOC102723878, LOC102723971, LOC102724087, LOC102724323, LOC102724357, LOC102724434, LOC102724452, LOC102724479, LOC102724511, LOC102724637,
LOC102724700, LOC102724710, LOC102724719, LOC102724768, LOC102724877, LOC102724929, LOC105274304, LOC105369147, LOC105369167, LOC105369187, LOC105369306, LOC105369515, LOC105369558, LOC105369728, LOC105369736, LOC105369885, LOC105369908, LOC105369911, LOC105369995, LOC105370024, LOC105370047, LOC105370103, LOC105370169, LOC105370185, LOC105370409,
LOC105370460, LOC105370473, LOC105370489, LOC105370532, LOC105370586, LOC105370600, LOC105370635, LOC105370764, LOC105370769, LOC105370777, LOC105370792, LOC105370829, LOC105370921, LOC105370941, LOC105370947, LOC105370954, LOC105370969, LOC105370993, LOC105370997, LOC105371006, LOC105371062, LOC105371090, LOC105371240, LOC105371279, LOC105371296,
LOC105371401, LOC105371508, LOC105371574, LOC105371597, LOC105371734, LOC105371757, LOC105371773, LOC105371899, LOC105371956, LOC105372041, LOC105372058, LOC105372069, LOC105372143, LOC105372146, LOC105372155, LOC105372165, LOC105372187, LOC105372295, LOC105372424, LOC105372430, LOC105372435, LOC105372441, LOC105372480, LOC105372524, LOC105372558,
LOC105372703, LOC105372705, LOC105372710, LOC105372738, LOC105372753, LOC105372988, LOC105373223, LOC105373277, LOC105373343, LOC105373346, LOC105373440, LOC105373496, LOC105373643, LOC105373888, LOC105374114, LOC105374171, LOC105374409, LOC105374428, LOC105374461, LOC105374524, LOC105374593, LOC105374645, LOC105374647, LOC105374655, LOC105374769,
LOC105374780, LOC105374971, LOC105374974, LOC105374989, LOC105375050, LOC105375070, LOC105375168, LOC105375224, LOC105375341, LOC105375387, LOC105375448, LOC105375483, LOC105375484, LOC105375523, LOC105375553, LOC105375635, LOC105375743, LOC105375759, LOC105375781, LOC105375844, LOC105375851, LOC105375875, LOC105375878, LOC105375903, LOC105375924,
LOC105375976, LOC105375992, LOC105376060, LOC105376174, LOC105376219, LOC105376292, LOC105376314, LOC105376588, LOC105376805, LOC105376892, LOC105376944, LOC105377134, LOC105377203, LOC105377329, LOC105377366, LOC105377480, LOC105377603, LOC105377730, LOC105377853, LOC105377858, LOC105378044, LOC105378073, LOC105378289, LOC105378311, LOC105378333,
LOC105378482, LOC105378933, LOC105379051, LOC105379109, LOC105379224, LOC105379230, LOC105379301, LOC105379311, LOC105379327, LOC105379340, LOC105379342, LOC105379350, LOC105379388, LOC107984010, LOC107984195, LOC107984367, LOC107984377, LOC107984574, LOC107984643, LOC107984807, LOC107984851, LOC107984948, LOC107985020, LOC107985122, LOC107985126,
LOC107985380, LOC107985532, LOC107985688, LOC107985792, LOC107986178, LOC107986208, LOC107986277, LOC107986375, LOC107986494, LOC107986749, LOC107986768, LOC107986777, LOC107986837, LOC107986951, LOC107987142, LOC107987327, LOC112267969, LOC112268136, LOC112268252, LOC112268410, LOC112268431, LOC117779438, LOC122455340, LOC122526780, LOC122539214,
LOC124900174, LOC124900175, LOC124900177, LOC124900179, LOC124900180, LOC124900181, LOC124900183, LOC124900186, LOC124900187, LOC124900192, LOC124900193, LOC124900196, LOC124900197, LOC124900198, LOC124900199, LOC124900201, LOC124900204, LOC124900207, LOC124900211, LOC124900212, LOC124900217, LOC124900221, LOC124900222, LOC124900226, LOC124900227,
LOC124900228, LOC124900229, LOC124900235, LOC124900236, LOC124900237, LOC124900238, LOC124900240, LOC124900241, LOC124900245, LOC124900247, LOC124900256, LOC124900261, LOC124900263, LOC124900264, LOC124900265, LOC124900266, LOC124900268, LOC124900269, LOC124900275, LOC124900282, LOC124900285, LOC124900291, LOC124900295, LOC124900305, LOC124900311,
LOC124900312, LOC124900316, LOC124900319, LOC124900322, LOC124900323, LOC124900324, LOC124900328, LOC124900329, LOC124900330, LOC124900332, LOC124900339, LOC124900346, LOC124900348, LOC124900349, LOC124900352, LOC124900366, LOC124900367, LOC124900370, LOC124900372, LOC124900376, LOC124900378, LOC124900380, LOC124900381, LOC124900382, LOC124900383,
LOC124900395, LOC124900396, LOC124900398, LOC124900399, LOC124900400, LOC124900402, LOC124900407, LOC124900408, LOC124900409, LOC124900410, LOC124900414, LOC124900419, LOC124900422, LOC124900423, LOC124900425, LOC124900428, LOC124900431, LOC124900432, LOC124900433, LOC124900435, LOC124900436, LOC124900439, LOC124900442, LOC124900447, LOC124900448,
LOC124900450, LOC124900452, LOC124900453, LOC124900455, LOC124900461, LOC124900463, LOC124900464, LOC124900469, LOC124900470, LOC124900471, LOC124900473, LOC124900476, LOC124900481, LOC124900502, LOC124900503, LOC124900516, LOC124900517, LOC124900518, LOC124900520, LOC124900521, LOC124900524, LOC124900526, LOC124900527, LOC124900529, LOC124900532,
LOC124900535, LOC124900536, LOC124900538, LOC124900539, LOC124900541, LOC124900552, LOC124900553, LOC124900554, LOC124900555, LOC124900556, LOC124900558, LOC124900559, LOC124900560, LOC124900561, LOC124900562, LOC124900564, LOC124900589, LOC124900632, LOC124900637, LOC124900638, LOC124900775, LOC124900792, LOC124900824, LOC124900890, LOC124900892,
LOC124900916, LOC124901020, LOC124901037, LOC124901051, LOC124901186, LOC124901189, LOC124901194, LOC124901196, LOC124901221, LOC124901355, LOC124901405, LOC124901409, LOC124901506, LOC124901507, LOC124901508, LOC124901524, LOC124901527, LOC124901635, LOC124901856, LOC124901858, LOC124901860, LOC124901990, LOC124901995, LOC124902045, LOC124902062,
LOC124902076, LOC124902081, LOC124902100, LOC124902101, LOC124902108, LOC124902178, LOC124902280, LOC124902324, LOC124902337, LOC124902453, LOC124902477, LOC124902567, LOC124902573, LOC124902595, LOC124902629, LOC124902709, LOC124902727, LOC124902769, LOC124902827, LOC124902828, LOC124902847, LOC124902860, LOC124902888, LOC124902923, LOC124902964,
LOC124903031, LOC124903037, LOC124903074, LOC124903098, LOC124903099, LOC124903100, LOC124903256, LOC124903372, LOC124903387, LOC124903413, LOC124903416, LOC124903417, LOC124903418, LOC124903419, LOC124903420, LOC124903422, LOC124903423, LOC124903523, LOC124903567, LOC124903574, LOC124903587, LOC124903595, LOC124903619, LOC124903629, LOC124903667,
LOC124903670, LOC124903770, LOC124903808, LOC124903852, LOC124903931, LOC124903956, LOC124904039, LOC124904048, LOC124904072, LOC124904114, LOC124904116, LOC124904152, LOC124904154, LOC124904242, LOC124904332, LOC124904382, LOC124904403, LOC124904411, LOC124904498, LOC124904522, LOC124904542, LOC124904546, LOC124904580, LOC124904582, LOC124904613,
LOC124904631, LOC124904634, LOC124904641, LOC124904642, LOC124904669, LOC124904671, LOC124904686, LOC124904695, LOC124904701, LOC124904710, LOC124904769, LOC124904795, LOC124904812, LOC124904882, LOC124904890, LOC124904917, LOC124904963, LOC124904972, LOC124904975, LOC124904983, LOC124904984, LOC124904986, LOC124905013, LOC124905119, LOC124905134,
LOC124905170, LOC124905171, LOC124905258, LOC124905270, LOC124905594, LOC124906135, LOC124906140, LOC124906141, LOC124906146, LOC124906147, LOC124906148, LOC124906194, LOC124906195, LOC124906209, LOC124906280, LOC124906339, LOC124906343, LOC124906348, LOC124906379, LOC124906380, LOC124906381, LOC124906382, LOC124906551, LOC124906712, LOC124906892,
LOC124907725, LOC124907748, LOC124907998, LOC124909376, LOC124909383, LOC124909446, LOC124909496, LOC127814295, LOC158434, LOC283038, LOC283299, LOC283683, LOC284788, LOC284798, LOC285097, LOC285638, LOC285804, LOC317727, LOC339298, LOC340512, LOC359819, LOC388248, LOC388282, LOC389602, LOC391713,
LOC391768, LOC391798, LOC392180, LOC392196, LOC392266, LOC400026, LOC400622, LOC400748, LOC401703, LOC402279, LOC440180, LOC441179, LOC613206, LOC642474, LOC643014, LOC644169, LOC644456, LOC645405, LOC645482, LOC645967, LOC646012, LOC646506, LOC646548, LOC646870, LOC651644,
LOC728587, LOC729998, LOC730098, LOC730338, LOC730668, LOC732229, LOC780529, LOC791091, LOC93429, LOH12CR2, LOLI1, LONP1, LONP2, LONRF1, LONRF2, LONRF3, LOX, LOXHD1, LOXL1, LOXL1-AS1, LOXL2, LOXL3, LPA, LPAL2, LPAR1,
LPAR2, LPAR5, LPAR6, LPCAT1, LPCAT2, LPCAT2BP, LPCAT3, LPCAT4, LPGAT1, LPGAT1-AS1, LPGAT1P1, LPIN1, LPIN2, LPIN3, LPL, LPO, LPP, LPP-AS2, LPXN, LRAT, LRATD1, LRATD2, LRBA, LRBA-AS1, LRCH1,
LRCH2, LRCH3, LRCH4, LRFN4, LRFN5, LRG1, LRIF1, LRIG1, LRIG2, LRIG2-DT, LRIG3, LRIT2, LRIT3, LRMDA, LRP1-AS, LRP10, LRP11, LRP11-AS1, LRP12, LRP1B, LRP2, LRP2BP, LRP2BP-AS1, LRP3, LRP4,
LRP4-AS1, LRP5L, LRP6, LRP8, LRPAP1, LRPPRC, LRR1, LRRC1, LRRC10B, LRRC14, LRRC17, LRRC19, LRRC2-AS1, LRRC23, LRRC24, LRRC25, LRRC27, LRRC28, LRRC31, LRRC34, LRRC36, LRRC37A16P, LRRC37A17P, LRRC37A3, LRRC37A5P,
LRRC37A6P, LRRC37B, LRRC3B, LRRC3C, LRRC40, LRRC41, LRRC42, LRRC45, LRRC46, LRRC47, LRRC49, LRRC4C, LRRC51, LRRC52-AS1, LRRC53, LRRC56, LRRC57, LRRC58, LRRC59, LRRC61, LRRC63, LRRC66, LRRC69, LRRC7, LRRC7-AS1,
LRRC70, LRRC71, LRRC74B, LRRC75B, LRRC77P, LRRC8A, LRRC8B, LRRC8C-DT, LRRC8D, LRRC8E, LRRC9, LRRCC1, LRRD1, LRRFIP1, LRRFIP2, LRRIQ1, LRRIQ3, LRRK1, LRRK2, LRRN3, LRRTM1, LRRTM3, LRRTM4, LRSAM1, LRTM1,
LRWD1, LSAMP, LSAMP-AS1, LSG1, LSM1, LSM10, LSM11, LSM12, LSM14A, LSM14B, LSM1P2, LSM2, LSM2P1, LSM3, LSM4, LSM5, LSM6, LSM7, LSM8, LSMEM1, LSP1, LSR, LSS, LST1, LTA4H,
LTAP1, LTB4R, LTB4R2, LTBP1, LTBP2, LTBP3, LTBP4, LTBR, LTC4S, LTF, LTN1, LTO1, LTV1, LUC7L2, LUC7L3, LUCAT1, LUM, LUNAR1, LURAP1, LURAP1L, LURAP1L-AS1, LUZP1, LUZP2, LUZP4P1, LUZP6,
LVRN, LXN, LY6D, LY6E, LY6G5B, LY6G5C, LY6K, LY6S-AS1, LY75, LY75-CD302, LY86, LY86-AS1, LY9, LY96, LYAR, LYG1, LYG2, LYL1, LYLDT1, LYN, LYPD1, LYPD3, LYPD5, LYPD6, LYPD6B,
LYPD8, LYPLA1, LYPLA2, LYPLAL1, LYPLAL1-DT, LYRM1, LYRM2, LYRM4, LYRM4-AS1, LYRM7, LYRM9, LYSET, LYSMD1, LYSMD3, LYSMD4, LYST, LYST-AS1, LYVE1, LYZ, LYZL1, LYZL2, LZIC, LZTFL1, LZTR1, LZTS2,
LZTS3, M1AP, M6PR, MAB21L2, MAB21L3, MAB21L4, MACC1, MACC1-AS1, MACC1-OT1, MACF1, MACIR, MACO1, MACROD1, MACROD2, MACROD2-AS1, MACROD2-IT1, MACROH2A1, MACROH2A2, MAD1L1, MAD2L1, MAD2L1BP, MAD2L2, MADCAM1, MADD, MADD-AS1,
MAEA, MAEL, MAF, MAF1, MAFA, MAFB, MAFF, MAFG, MAFK, MAFTRR, MAG, MAGEA12, MAGEA8, MAGED1, MAGED2, MAGEF1, MAGI1, MAGI1-AS1, MAGI1-IT1, MAGI2, MAGI2-AS2, MAGI3, MAGOH, MAGOH-DT, MAGOHB,
MAGT1, MAIP1, MAJIN, MAK, MAK16, MAL2, MALAT1, MALL, MALRD1, MALRD1-AS1, MALSU1, MALT1, MALT1-AS1, MAMDC2, MAMDC2-AS1, MAML1, MAML2, MAML3, MAMLD1, MAMSTR, MAN1A1, MAN1A2, MAN1B1, MAN1B1-DT, MAN1C1,
MAN2A1, MAN2A2, MAN2B2, MAN2C1, MANBA, MANBAL, MANCR, MANEA, MANEA-DT, MANEAL, MANEALP1, MANF, MANSC1, MANSC4, MAOA, MAP1A, MAP1B, MAP1LC3A, MAP1LC3B, MAP1LC3B2, MAP1S, MAP2, MAP2K1, MAP2K2, MAP2K3,
MAP2K4, MAP2K4P1, MAP2K5, MAP2K5-DT, MAP2K6, MAP2K7, MAP3K1, MAP3K10, MAP3K11, MAP3K12, MAP3K13, MAP3K14, MAP3K19, MAP3K2, MAP3K2-DT, MAP3K20, MAP3K20-AS1, MAP3K21, MAP3K3, MAP3K4, MAP3K5, MAP3K5-AS1, MAP3K6, MAP3K7, MAP3K7CL,
MAP3K8, MAP3K9, MAP3K9-DT, MAP4, MAP4K1, MAP4K2, MAP4K3, MAP4K3-DT, MAP4K4, MAP4K5, MAP6D1, MAP7, MAP7-AS1, MAP7D1, MAP7D3, MAP9, MAPDA, MAPK1, MAPK10, MAPK10-AS1, MAPK13, MAPK14, MAPK15, MAPK1IP1L, MAPK3,
MAPK4, MAPK6, MAPK6-DT, MAPK7, MAPK8, MAPK8IP2, MAPK8IP3, MAPK8IP3-AS1, MAPK9, MAPK9-DT, MAPKAP1, MAPKAPK2, MAPKAPK3, MAPKAPK5, MAPKAPK5-AS1, MAPKAPK5P1, MAPKBP1, MAPRE1, MAPRE2, MAPRE3, MAPRE3-AS1, MAPT, MARCHF1, MARCHF10, MARCHF2,
MARCHF3, MARCHF4, MARCHF5, MARCHF6, MARCHF6-DT, MARCHF7, MARCHF8, MARCHF9, MARCKS, MARCKSL1, MARCO, MARCOL, MARF1, MARK1, MARK2, MARK2P18, MARK2P5, MARK3, MARK4, MARS1, MARS2, MARVELD1, MARVELD2, MARVELD3, MASP1,
MAST1, MAST2, MAST3, MAST4, MASTL, MAT1A, MAT2A, MAT2B, MATCAP1, MATCAP2, MATK, MATN1, MATN1-AS1, MATN2, MATN3, MATR3, MAU2, MAVS, MAX, MAX-AS1, MAZ, MB, MB21D2, MBD1, MBD2,
MBD3, MBD3L1, MBD4, MBD5, MBD6, MBIP, MBL1P, MBLAC1, MBLAC2, MBNL1, MBNL1-AS1, MBNL2, MBNL3, MBOAT1, MBOAT2, MBOAT4, MBOAT7, MBP, MBTD1, MBTPS1, MBTPS2, MC1R, MC5R, MCAM, MCAT,
MCC, MCCC1, MCCC2, MCCD1, MCCD1P1, MCEE, MCEMP1, MCF2, MCF2L, MCF2L2, MCFD2, MCHR2, MCHR2-AS1, MCIDAS, MCL1, MCM10, MCM2, MCM3, MCM3AP, MCM3AP-AS1, MCM4, MCM5, MCM6, MCM7, MCM8,
MCM8-AS1, MCM9, MCMBP, MCMDC2, MCOLN1, MCOLN2, MCOLN3, MCPH1, MCPH1-DT, MCRIP1, MCRIP2, MCRS1, MCTP1, MCTP2, MCTS1, MCTS2, MCU, MCUB, MCUR1, MCUR1-AS1, MDC1, MDFI, MDFIC, MDGA1, MDGA2,
MDH1, MDH1B, MDH2, MDK, MDM2, MDM4, MDN1, MDP1, MDS2, ME1, ME2, ME3, MEA1, MEAF6, MEAF6P1, MEAK7, MECOM, MECP2, MECR, MED1, MED10, MED11, MED12, MED12L, MED13,
MED13L, MED14, MED15, MED15P9, MED16, MED17, MED18, MED19, MED20, MED21, MED22, MED23, MED24, MED25, MED26, MED27, MED28, MED28-DT, MED28P5, MED29, MED30, MED4, MED6, MED7, MED8,
MED9, MEDAG, MEF2A, MEF2C, MEF2C-AS1, MEF2D, MEFV, MEG3, MEGF10, MEGF11, MEGF6, MEGF8, MEGF9, MEI1, MEIG1, MEIKIN, MEIOB, MEIS1, MEIS1-AS2, MEIS2, MEIS3, MELK, MELTF, MELTF-AS1, MEMO1,
MEOX1, MEP1A, MEP1B, MEPCE, MEPE, MERTK, MESD, MESDP1, MEST, MESTP3, MET, METAP1, METAP1D, METAP2, Metazoa_SRP, METRN, METRNL, METTL1, METTL13, METTL14, METTL14-DT, METTL15, METTL16, METTL17, METTL18,
METTL21A, METTL22, METTL23, METTL25, METTL25B, METTL26, METTL27, METTL2A, METTL2B, METTL3, METTL4, METTL5, METTL5P3, METTL6, METTL8, METTL9, MEX3A, MEX3B, MEX3C, MFAP1, MFAP2, MFAP3, MFAP4, MFAP5, MFF,
MFF-DT, MFGE8, MFHAS1, MFN1, MFN2, MFNG, MFRP, MFSD1, MFSD11, MFSD12, MFSD2A, MFSD2B, MFSD6, MFSD8, MGA, MGAM, MGAT1, MGAT2, MGAT3, MGAT4A, MGAT4B, MGAT4C, MGAT4EP, MGAT5, MGAT5B,
MGC12916, MGC27382, MGLL, MGME1, MGP, MGRN1, MGST1, MGST2, MGST3, MHENCR, MIA, MIA2, MIA2-AS1, MIA3, MIAT, MIB1, MIB2, MICA, MICAL1, MICAL2, MICAL3, MICALL1, MICB, MICOS13, MICU1,
MICU2, MICU3, MID1, MID1IP1, MID2, MIDEAS, MIDEAS-AS1, MIDN, MIEF1, MIEF2, MIEN1, MIER1, MIER2, MIER3, MIF, MIF4GD, MIF4GD-DT, MIGA1, MIGA2, MIIP, MILIP, MILR1, MIMS1, MINAR1, MINAR2,
MINCR, MINDY1, MINDY2, MINDY2-DT, MINDY3, MINDY4, MINK1, MINPP1, MIOS, MIOX, MIP, MIPEP, MIPEPP3, MIPOL1, MIR1-1HG, MIR100, MIR100HG, MIR103A2, MIR103B1, MIR107, MIR1180, MIR1183, MIR1202, MIR1203, MIR1205,
MIR1207, MIR1208, MIR1227, MIR1228, MIR1238, MIR124-1HG, MIR1245B, MIR1251, MIR1252, MIR1255A, MIR1255B1, MIR1255B2, MIR125B2, MIR1262, MIR1265, MIR1267, MIR1269B, MIR1273C, MIR1276, MIR1277, MIR1278, MIR1279, MIR128-1, MIR1284, MIR1285-1,
MIR1285-2, MIR1288, MIR1289-1, MIR1289-2, MIR1293, MIR1296, MIR1299, MIR1301, MIR1302-3, MIR1302-6, MIR1302-7, MIR130AHG, MIR1321, MIR1322, MIR1323, MIR133A1HG, MIR133B, MIR1343, MIR137HG, MIR138-1, MIR138-2, MIR141, MIR142HG, MIR145, MIR146B,
MIR150, MIR153-1, MIR153-2, MIR1538, MIR155HG, MIR15B, MIR16-2, MIR17HG, MIR181A2HG, MIR181C, MIR181D, MIR182, MIR185, MIR188, MIR191, MIR1910, MIR1915, MIR1915HG, MIR193B, MIR193BHG, MIR194-1, MIR194-2HG, MIR196A2, MIR1972-1, MIR1976,
MIR199A2, MIR199B, MIR200C, MIR200CHG, MIR202HG, MIR203A, MIR203B, MIR2052, MIR2052HG, MIR2053, MIR210, MIR210HG, MIR211, MIR2113HG, MIR215, MIR217, MIR218-1, MIR221, MIR222, MIR223HG, MIR2276, MIR22HG, MIR2355, MIR23A, MIR23B,
MIR23C, MIR25, MIR2681, MIR27A, MIR27B, MIR2909, MIR297, MIR298, MIR300, MIR301B, MIR30A, MIR30B, MIR3116-2, MIR3117, MIR3119-1, MIR3124, MIR3129, MIR3130-1, MIR3131, MIR3132, MIR3135A, MIR3135B, MIR3136, MIR3137, MIR3140,
MIR3141, MIR3142HG, MIR3143, MIR3145, MIR3149, MIR3150BHG, MIR3152, MIR3154, MIR3155A, MIR3155B, MIR3157, MIR3158-2, MIR3163, MIR3165, MIR3168, MIR3169, MIR3170, MIR3171, MIR3173, MIR3178, MIR3180-5, MIR3181, MIR3185, MIR3188, MIR3189,
MIR3190, MIR3193, MIR3194, MIR3199-1, MIR3199-2, MIR31HG, MIR32, MIR3202-2, MIR320A, MIR320C1, MIR324, MIR331, MIR345, MIR34B, MIR34C, MIR3591, MIR3611, MIR3613, MIR3617, MIR3621, MIR3622B, MIR3646, MIR3649, MIR3650, MIR3651,
MIR3657, MIR365BHG, MIR3662, MIR3663HG, MIR3666, MIR3667HG, MIR3668, MIR367, MIR3678, MIR3679, MIR3680-2, MIR3681HG, MIR3682, MIR3683, MIR3684, MIR3685, MIR3688-1, MIR3688-2, MIR3691, MIR374A, MIR375, MIR378A, MIR378D2HG, MIR378E, MIR378F,
MIR378G, MIR378H, MIR383, MIR3910-1, MIR3912, MIR3913-1, MIR3914-1, MIR3919, MIR3921, MIR3923, MIR3924, MIR3925, MIR3926-1, MIR3926-2, MIR3927, MIR3928, MIR3929, MIR3934, MIR3935, MIR3936, MIR3936HG, MIR3937, MIR3938, MIR3941, MIR3942,
MIR3944, MIR3945, MIR3945HG, MIR3973, MIR3974, MIR3976, MIR3976HG, MIR3978, MIR425, MIR4258, MIR4259, MIR4262, MIR4268, MIR4270, MIR4272, MIR4276, MIR4280HG, MIR4282, MIR4286, MIR4287, MIR4288, MIR4289, MIR4290HG, MIR4294, MIR4295,
MIR4297, MIR4300HG, MIR4303, MIR4307HG, MIR4309, MIR4312, MIR4314, MIR4317, MIR4324, MIR4327, MIR4330, MIR4422HG, MIR4423, MIR4424, MIR4425, MIR4428, MIR4432, MIR4432HG, MIR4434, MIR4435-1, MIR4435-2, MIR4435-2HG, MIR4437, MIR4438, MIR4439
